Gene list: HP_ABNORMAL_CARDIAC_ATRIUM_MORPHOLOGY
Species: Homo sapiens
Database: MSigDB 2026.2.Hs, Human Phenotype Ontology
Description: Abnormal cardiac atrium morphology. Any structural abnormality of a cardiac atrium. [https://orcid.org/0000-0002-0736-9199]
Exact source: HP:0005120

Members (610):
TMCO1 GJA8 NDE1 RSPH9 AGGF1 EBF3 FIG4 PLD1 BMP2 SMARCE1 COG7 IFT27 DONSON FANCD2 CEP295 IFT172 COMT NRAP NXN PALB2 CCNO MAPK1 LIMK1 DAW1 GPC3
FOXC1 KAT8 TGFBR1 UMPS EMILIN1 TMEM260 ZNF668 TBC1D7 FANCE TGFBR2 GATA5 RELN SHOC2 FGFR2 GTF2IRD1 DNAAF2 DNAJC19 GJA1 RPL27 PACS2 ZBTB7A HEATR3 CCDC22 ADA2 SHMT2
DNAAF11 JMJD1C FBXO11 DPYSL5 CPLX1 RAB23 MASP1 NME5 DNAAF1 ROR2 KMT2D TBX2 SZT2 SETBP1 SLC19A2 UBR1 BMPR1A DRC2 ACADVL FANCI CORIN H3-3B RPL5 ADAT3 MED23
PIGO TRAIP ATP2B1 NODAL MYL2 RFC2 UGGT1 LMBRD1 DNAI2 RFWD3 SMG8 COL1A2 PKD1L1 DNAH11 CFC1 RPL15 SMC1A CITED2 AMER1 STK36 IRX5 SLX4 MYL3 NONO RPS27
SPEF2 THOC6 RPL10 SALL4 CARS1 TRIM63 PRRX1 DNAH7 FOCAD TGFB3 RPS17 BCR TLL1 MYBPC3 CCBE1 PRDM13 SYT1 LRRC56 EVC2 MAX IFT56 ABCD4 COG6 FBXL4 UFD1
IDH1 SPAG1 COX7B WASHC5 DLG5 TGDS CHRM3 TKT MAP2K2 SEC24C GJA5 TBX4 POLA1 CIROP MED12 FOXF1 SLC35A2 DMRT2 DNAAF4 SMN1 G6PC3 NPPA NOTCH1 CFAP221 NIPA2
ARID1B VEZF1 DNAJC30 LMOD2 NIPBL CUL3 MOGS SMARCD1 MMP2 FRMD5 ERI1 SIK3 CLIP2 HDAC8 ATN1 FUT8 TTC12 BRCA1 BANF1 JKAMP PIGT NSD2 ABCC6 DRC4 HYAL2
FILIP1 SMAD2 THSD1 TMEM147 EXT2 MAGEL2 USP9X CHD7 ACTA2 TBX5 ARID1A ARID2 KDM5B KDM5A TMEM94 BBS2 DOHH RPS26 NPHP3 ASXL2 MCM10 PIGG MED25 FLNA ATP9A
MED16 EP300 WT1 ITPR3 SPRED2 MMP14 DHRS3 KRAS ALPK3 GLI3 BUB1 PSMD12 BAZ1B ZDHHC9 GAS2L2 FGF13 RPL9 DCPS SMARCA4 VPS33A HIRA SPECC1L CREBBP GP1BB FOXP2
AXIN1 SH3PXD2B KLHL20 ARSL BUD23 ATIC NUP155 PRKACA POGZ DYNC2LI1 GLI1 MCIDAS NSD1 HSPA9 PIGF ALG9 TNNT2 INSR FANCF POR KAT6B DNAAF5 RAD51C MYH6 CDC45
SNRPB RRAS2 STRA6 NR2F2 SMARCB1 RPGR PTF1A MAP3K7 TMEM270 SMC3 SCN1B NELFA TUBG1 TALDO1 ANK1 TBL2 NFE2L2 NDUFB11 DPH2 DNAAF3 NAA10 NF1 SLC6A1 VPS35L OFD1
FLNB RPL11 RAD51 TRAF7 RPL3L EEFSEC KATNB1 ECE1 BCOR MED11 BRAF POLR3A SKIC2 USP18 NDUFB7 ITPR1 STK4 SOS1 TBX22 HYDIN DLK1 SALL1 LONP1 VAC14 CFAP298
CFAP300 RPL26 ZNF341 ABL1 NCF1 RPL35 NKX2-1 PPP1R21 DACT1 MMP21 SGO1 FLNC SOX17 FAAP100 CSGALNACT1 FGFR3 TRIP13 RNU4ATAC PIK3CA TXNL4A KCNH1 LDB3 BUB3 PAX3 KIF20A
RBM8A CLCN3 RSPH4A RPS28 TASP1 PGAP2 RSPH1 RAD21 RIT1 WBP4 AGO2 EIF4A2 SLC13A1 MKKS BRWD1 B3GLCT NKAP WDR37 MEGF8 SMAD3 EHMT1 MYOCD FOXJ1 MLXIPL ZIC3
CTBP1 TBC1D24 LARP7 XYLT2 ODAD2 NKX2-5 RPS15A METTL27 PIEZO1 EMD ODAD4 APC2 NOTCH2 ZMYM2 DNAH9 UPF3B EIF4H PRIM1 GPC4 RRAGC VPS33B MBTPS2 ARHGAP31 CFAP74 SLC25A36
MYPN NIPA1 NFIX LMNA KMT2A ADK SOX4 ODAD1 AHI1 RPL35A ROBO4 B3GALT6 KDM2B KANSL1 TRIO RAI1 AUTS2 ERCC4 CFAP45 ACVR2B CBL SCUBE3 PPP1CB KIF11 IPO8
KDM6B TBX1 SON STAMBP RPS29 PEX19 PPP1R13L FGFRL1 SLC38A3 UQCRC2 FHOD3 ODAD3 CTCF JAG1 SLC6A11 SCN5A AGR2 RAF1 DNAI1 GATA1 PPFIBP1 ASXL1 HAAO RPL8 FANCB
CFAP53 DRC1 PQBP1 TRIP4 ZEB2 ESCO2 STX1A CHASERR ADNP ACTC1 STRADA GPX4 FANCC MRAS BRD4 PPP2CA RNU5B-1 ELN PCNT H4C9 HNRNPH2 NEK9 DNAAF6 MAU2 FBXO22
XRCC2 FKTN RASA2 CHD3 SLC29A3 DNAH1 FKBP6 FANCA UBR7 CHST3 PIK3R2 MAPKAPK5 CLXN SNX14 AMOTL1 BUB1B EIF2AK3 GYS1 ZMYND10 CHD4 UBE3B RRAS FHL1 CCDC40 FGFR1
NRAS ZFX WDR35 FEM1B SOS2 GDF1 CTU2 FLCN LAMA5 GATA4 LZTR1 DPF2 CEP290 PIGN H4C3 PACS1 MYH7 GTF2IRD2 LEF1 DNAH5 CCNQ RTL1 RPS7 NME8 CDK13
PGAP1 PTEN EPG5 SOX11 NEK1 RARB TBX20 PIGA CILK1 TNNI3 PRKACB EFTUD2 AFG2A DOT1L GPC6 IGF1R DNAAF19 DBR1 PPP2R5D FRYL GTF2I SH2B1 SMARCC2 MYRF SLC25A24
GATA6 KAT6A AHDC1 KDM6A UBE2T SRCAP MEIS2 CHST14 SMAD4 DPH5 FAM177A1 FTCD FANCL BRCA2 ATP6V1A NEXN RREB1 OTUD6B SIAH1 DNMT3A FLII FANCG RPS10 FANCM BRIP1
GET3 KIAA0586 H3-3A CPE RBSN VPS37D PCGF2 RSPH3 B3GAT3 HNRNPK PAN2 MPDZ SKIC3 MAD2L2 PTPN11 RPL31 PEX2 SLF2 GGCX CEP57 EVC TSR2 DAND5 RPS19 ZNF699
EPHB4 DHCR7 KIF15 LETM1 DNAJB13 FBN2 RBM10 VKORC1 HACD1 COL1A1 DNAL1 CDK10 HRAS CUX1 CRKL PLXND1 ZMPSTE24 HCCS PEX1 MEG3 RPS24 DPH1 EOGT CIROZ PTBP1
RPS20 MAP2K1 ATP6V1E1 MID1 ARVCF NEK10 DEF6 CCDC39 RPL18 C2CD3
